# Conjugation Of Carboxylic Acids

Organism: Homo sapiens
Source: Enrichr library Reactome Pathways 2024
Set type: genes taking part in a curated pathway
Resource: https://reactome.org/download-data

Genes (9):
ACSM1 GLYAT GLYATL3 GLYATL1 ACSM5 ACSM2B GLYATL2 ACSM4 ACSM2A
